Neurofibromatosis 2
Homo sapiens, miEAA, MNDR precursor

microRNAs (415):
hsa-let-7b hsa-let-7c hsa-let-7d hsa-let-7e hsa-let-7g hsa-let-7i hsa-mir-100 hsa-mir-106a hsa-mir-106b hsa-mir-107 hsa-mir-10a hsa-mir-10b hsa-mir-1179 hsa-mir-1180 hsa-mir-1181 hsa-mir-1183 hsa-mir-1202 hsa-mir-1207 hsa-mir-122 hsa-mir-1224 hsa-mir-1227 hsa-mir-1228 hsa-mir-1229 hsa-mir-1231 hsa-mir-1234
hsa-mir-1236 hsa-mir-1245a hsa-mir-1245b hsa-mir-1246 hsa-mir-1247 hsa-mir-1249 hsa-mir-1256 hsa-mir-1258 hsa-mir-125a hsa-mir-126 hsa-mir-1260a hsa-mir-1266 hsa-mir-127 hsa-mir-1271 hsa-mir-1273c hsa-mir-1275 hsa-mir-1286 hsa-mir-1287 hsa-mir-1290 hsa-mir-1293 hsa-mir-1296 hsa-mir-1297 hsa-mir-1299 hsa-mir-1301 hsa-mir-1303
hsa-mir-1305 hsa-mir-130a hsa-mir-130b hsa-mir-132 hsa-mir-1322 hsa-mir-1323 hsa-mir-133b hsa-mir-134 hsa-mir-135b hsa-mir-136 hsa-mir-139 hsa-mir-140 hsa-mir-141 hsa-mir-142 hsa-mir-143 hsa-mir-144 hsa-mir-145 hsa-mir-1469 hsa-mir-146a hsa-mir-146b hsa-mir-1471 hsa-mir-147a hsa-mir-147b hsa-mir-148a hsa-mir-148b
hsa-mir-149 hsa-mir-150 hsa-mir-151a hsa-mir-151b hsa-mir-152 hsa-mir-154 hsa-mir-155 hsa-mir-15a hsa-mir-15b hsa-mir-17 hsa-mir-181c hsa-mir-181d hsa-mir-182 hsa-mir-1827 hsa-mir-183 hsa-mir-185 hsa-mir-186 hsa-mir-187 hsa-mir-188 hsa-mir-18a hsa-mir-18b hsa-mir-1909 hsa-mir-190a hsa-mir-190b hsa-mir-191
hsa-mir-1915 hsa-mir-192 hsa-mir-193a hsa-mir-193b hsa-mir-195 hsa-mir-196b hsa-mir-197 hsa-mir-198 hsa-mir-199b hsa-mir-19a hsa-mir-200a hsa-mir-200b hsa-mir-200c hsa-mir-202 hsa-mir-204 hsa-mir-205 hsa-mir-208a hsa-mir-208b hsa-mir-20a hsa-mir-20b hsa-mir-21 hsa-mir-210 hsa-mir-211 hsa-mir-2110 hsa-mir-212
hsa-mir-214 hsa-mir-215 hsa-mir-216a hsa-mir-216b hsa-mir-217 hsa-mir-22 hsa-mir-221 hsa-mir-222 hsa-mir-223 hsa-mir-224 hsa-mir-2355 hsa-mir-23a hsa-mir-23b hsa-mir-25 hsa-mir-26b hsa-mir-27a hsa-mir-27b hsa-mir-28 hsa-mir-2861 hsa-mir-296 hsa-mir-297 hsa-mir-298 hsa-mir-299 hsa-mir-29a hsa-mir-29c
hsa-mir-300 hsa-mir-301a hsa-mir-301b hsa-mir-302a hsa-mir-302b hsa-mir-302c hsa-mir-302d hsa-mir-302e hsa-mir-302f hsa-mir-30a hsa-mir-30b hsa-mir-30d hsa-mir-30e hsa-mir-31 hsa-mir-3148 hsa-mir-3151 hsa-mir-3163 hsa-mir-3186 hsa-mir-3196 hsa-mir-32 hsa-mir-320a hsa-mir-320e hsa-mir-323a hsa-mir-323b hsa-mir-324
hsa-mir-325 hsa-mir-326 hsa-mir-328 hsa-mir-330 hsa-mir-331 hsa-mir-335 hsa-mir-337 hsa-mir-338 hsa-mir-339 hsa-mir-33a hsa-mir-33b hsa-mir-340 hsa-mir-342 hsa-mir-345 hsa-mir-346 hsa-mir-34a hsa-mir-34b hsa-mir-34c hsa-mir-361 hsa-mir-362 hsa-mir-363 hsa-mir-365a hsa-mir-365b hsa-mir-367 hsa-mir-369
hsa-mir-370 hsa-mir-371a hsa-mir-372 hsa-mir-373 hsa-mir-374a hsa-mir-374b hsa-mir-375 hsa-mir-376b hsa-mir-376c hsa-mir-377 hsa-mir-378a hsa-mir-378b hsa-mir-378c hsa-mir-378e hsa-mir-378f hsa-mir-378g hsa-mir-378h hsa-mir-378i hsa-mir-379 hsa-mir-381 hsa-mir-382 hsa-mir-383 hsa-mir-384 hsa-mir-3940 hsa-mir-409
hsa-mir-410 hsa-mir-411 hsa-mir-421 hsa-mir-422a hsa-mir-423 hsa-mir-424 hsa-mir-425 hsa-mir-4257 hsa-mir-429 hsa-mir-4306 hsa-mir-431 hsa-mir-432 hsa-mir-433 hsa-mir-448 hsa-mir-449a hsa-mir-449b hsa-mir-449c hsa-mir-450b hsa-mir-451a hsa-mir-451b hsa-mir-452 hsa-mir-454 hsa-mir-455 hsa-mir-483 hsa-mir-484
hsa-mir-485 hsa-mir-487a hsa-mir-487b hsa-mir-488 hsa-mir-489 hsa-mir-490 hsa-mir-491 hsa-mir-492 hsa-mir-493 hsa-mir-494 hsa-mir-495 hsa-mir-497 hsa-mir-498 hsa-mir-499a hsa-mir-499b hsa-mir-500a hsa-mir-500b hsa-mir-501 hsa-mir-502 hsa-mir-503 hsa-mir-504 hsa-mir-505 hsa-mir-506 hsa-mir-507 hsa-mir-508
hsa-mir-510 hsa-mir-511 hsa-mir-513b hsa-mir-513c hsa-mir-517a hsa-mir-517c hsa-mir-518b hsa-mir-518c hsa-mir-518e hsa-mir-518f hsa-mir-519b hsa-mir-519c hsa-mir-519d hsa-mir-519e hsa-mir-520a hsa-mir-520b hsa-mir-520c hsa-mir-520d hsa-mir-520e hsa-mir-520f hsa-mir-520g hsa-mir-520h hsa-mir-522 hsa-mir-523 hsa-mir-524
hsa-mir-525 hsa-mir-526b hsa-mir-527 hsa-mir-532 hsa-mir-539 hsa-mir-542 hsa-mir-544a hsa-mir-544b hsa-mir-545 hsa-mir-548b hsa-mir-548c hsa-mir-551a hsa-mir-552 hsa-mir-557 hsa-mir-561 hsa-mir-564 hsa-mir-567 hsa-mir-569 hsa-mir-570 hsa-mir-571 hsa-mir-572 hsa-mir-574 hsa-mir-575 hsa-mir-577 hsa-mir-582
hsa-mir-583 hsa-mir-584 hsa-mir-589 hsa-mir-590 hsa-mir-591 hsa-mir-592 hsa-mir-593 hsa-mir-595 hsa-mir-596 hsa-mir-598 hsa-mir-599 hsa-mir-600 hsa-mir-601 hsa-mir-602 hsa-mir-603 hsa-mir-605 hsa-mir-608 hsa-mir-610 hsa-mir-611 hsa-mir-612 hsa-mir-614 hsa-mir-615 hsa-mir-616 hsa-mir-617 hsa-mir-619
hsa-mir-621 hsa-mir-622 hsa-mir-624 hsa-mir-625 hsa-mir-627 hsa-mir-628 hsa-mir-629 hsa-mir-630 hsa-mir-632 hsa-mir-633 hsa-mir-635 hsa-mir-636 hsa-mir-637 hsa-mir-638 hsa-mir-640 hsa-mir-641 hsa-mir-642a hsa-mir-642b hsa-mir-646 hsa-mir-647 hsa-mir-648 hsa-mir-650 hsa-mir-652 hsa-mir-654 hsa-mir-655
hsa-mir-657 hsa-mir-658 hsa-mir-659 hsa-mir-660 hsa-mir-661 hsa-mir-662 hsa-mir-663a hsa-mir-663b hsa-mir-668 hsa-mir-671 hsa-mir-675 hsa-mir-7-1 hsa-mir-7-2 hsa-mir-7-3 hsa-mir-708 hsa-mir-711 hsa-mir-718 hsa-mir-744 hsa-mir-758 hsa-mir-760 hsa-mir-765 hsa-mir-766 hsa-mir-767 hsa-mir-769 hsa-mir-873
hsa-mir-874 hsa-mir-885 hsa-mir-922 hsa-mir-92b hsa-mir-93 hsa-mir-933 hsa-mir-935 hsa-mir-938 hsa-mir-942 hsa-mir-944 hsa-mir-95 hsa-mir-96 hsa-mir-98 hsa-mir-99a hsa-mir-99b
